endothelial cell migration
Mus musculus, Gene Ontology annotations

The orderly movement of an endothelial cell into the extracellular matrix to form an endothelium.

Identifier: GO:0043542
Parent terms: is a cell migration
Child terms with annotated genes: endothelial cell chemotaxis (11); blood vessel endothelial cell migration (35); lymphatic endothelial cell migration (1)
Aspect: biological process
Evidence codes: IBA biological aspect of ancestor; IDA direct assay; IEA electronic annotation; IMP mutant phenotype; ISO sequence orthology; ISS sequence or structural similarity; TAS traceable author statement

Genes annotated directly (34):
- Abcg2 (ATP binding cassette subfamily G member 2 (Junior blood group)): acts upstream of or within, IMP PMID:20829509
- Adgra2 (adhesion G protein-coupled receptor A2): involved in, IMP PMID:21071672
- Calca (calcitonin/calcitonin-related polypeptide, alpha): involved in, ISO
- Capsl (calcyphosine-like): acts upstream of or within, IMP PMID:39264149
- Cyp1b1 (cytochrome P450, family 1, subfamily b, polypeptide 1): acts upstream of or within, IMP (occurs in capillary endothelium; results in movement of blood vessel endothelial cell) PMID:19005183; IMP (occurs in retina blood vessel; results in movement of blood vessel endothelial cell) PMID:19005183 | involved in, IMP PMID:20032512
- Dpp4 (dipeptidylpeptidase 4): involved in, ISS; IEA; ISO
- Edn2 (endothelin 2): involved in, IDA (part of vasculature development; occurs in retina) PMID:24043815
- Fam222a (family with sequence similarity 222, member A): acts upstream of or within, IMP PMID:37942611
- Fap (fibroblast activation protein): involved in, ISS; IEA; ISO
- Fstl1 (follistatin-like 1): involved in, IDA PMID:20054002; IMP PMID:20054002
- Gipc1 (GIPC PDZ domain containing family, member 1): acts upstream of or within, IMP PMID:16467373
- Grem1 (gremlin 1, DAN family BMP antagonist): involved in, IDA PMID:17077323
- Hspa12b (heat shock protein family A (Hsp70) member 12B): acts upstream of or within, IMP PMID:16825593
- Itgav (integrin alpha V): involved in, TAS PMID:12099514
- Itgb2 (integrin beta 2): involved in, ISO
- Loxl2 (lysyl oxidase-like 2): involved in, ISS; IEA; ISO
- Nrp1 (neuropilin 1): involved in, IMP (part of integrin-mediated signaling pathway; part of neuropilin signaling pathway; part of neuropilin signaling pathway; occurs in retina; causally upstream of angiogenesis) PMID:24863063
- Paxip1 (PAX interacting (with transcription-activation domain) protein 1): involved in, IMP PMID:18710940
- Pecam1 (platelet/endothelial cell adhesion molecule 1): acts upstream of or within, IMP (occurs in kidney epithelial cell) PMID:17563397; IDA (occurs in kidney epithelial cell) PMID:17563397
- Plekhg5 (pleckstrin homology and RhoGEF domain containing G5): acts upstream of or within, IDA PMID:16467373 | involved in, IBA
- Plxnd1 (plexin D1): involved in, IMP PMID:18992737
- Prkx (protein kinase, X-linked): involved in, ISS; IEA
- Pten (phosphatase and tensin homolog): acts upstream of or within, IMP PMID:16107612
- Ptk2 (PTK2 protein tyrosine kinase 2): acts upstream of or within, IMP (results in movement of endothelial cell) PMID:15967814
- Ptp4a3 (protein tyrosine phosphatase 4a3): acts upstream of or within, IMP PMID:24403062; ISO PMID:24403062 | involved in, IBA; IEA
- Pxn (paxillin): involved in, IBA; ISO
- Rhoa (ras homolog family member A): acts upstream of or within, ISO PMID:20208559
- S100a2 (S100 calcium binding protein A2): involved in, IBA; ISO
- Stard13 (StAR related lipid transfer domain containing 13): acts upstream of or within, ISO PMID:20208559
- Tgfbr1 (transforming growth factor, beta receptor I): acts upstream of or within, IMP PMID:11285230
- Tie1 (tyrosine kinase with immunoglobulin-like and EGF-like domains 1): acts upstream of or within, IMP PMID:9683559
- Vegfa (vascular endothelial growth factor A): acts upstream of or within, IMP PMID:24403062
- Vstm4 (V-set and transmembrane domain containing 4): acts upstream of or within, IDA PMID:31698979
- Zeb2 (zinc finger E-box binding homeobox 2): involved in, ISO

Genes annotated directly: involved in, IBA (4):
S100a9 Gm5849 S100a7a S100a8

Genes annotated directly: involved in, IEA; ISO (4):
- Abl1 (Abl proto-oncogene 1, non-receptor tyrosine kinase)
- Cdh13 (cadherin 13)
- Fn1 (fibronectin 1)
- Nos3 (nitric oxide synthase 3, endothelial cell)

Further genes annotated to more specific terms (39):
- Adam8 (a disintegrin and metallopeptidase domain 8)
- Adtrp (androgen dependent TFPI regulating protein)
- Akt1 (Akt serine/threonine kinase 1)
- Amot (angiomotin)
- Apoa1 (apolipoprotein A-I)
- Ccn3 (cellular communication network factor 3)
- Cdh5 (cadherin 5)
- Clec14a (C-type lectin domain family 14, member a)
- Coro1b (coronin, actin binding protein 1B)
- Ctnnd1 (catenin delta 1)
- Cxcl13 (C-X-C motif chemokine ligand 13)
- Efnb2 (ephrin B2)
- Egr3 (early growth response 3)
- Ehd4 (EH-domain containing 4)
- Emp2 (epithelial membrane protein 2)
- Ephb4 (Eph receptor B4)
- Fgf2 (fibroblast growth factor 2)
- Gab1 (growth factor receptor bound protein 2-associated protein 1)
- Gpld1 (glycosylphosphatidylinositol specific phospholipase D1)
- Gpx1 (glutathione peroxidase 1)
- Hmgb1 (high mobility group box 1)
- Itgb1 (integrin beta 1 (fibronectin receptor beta))
- Lemd3 (LEM domain containing 3)
- Lgals8 (lectin, galactose binding, soluble 8)
- Mia3 (MIA SH3 domain ER export factor 3)
- Micall1 (microtubule associated monooxygenase, calponin and LIM domain containing -like 1)
- Mmrn2 (multimerin 2)
- Myh9 (myosin, heavy polypeptide 9, non-muscle)
- Nr4a1 (nuclear receptor subfamily 4, group A, member 1)
- Pacsin2 (protein kinase C and casein kinase substrate in neurons 2)
- Pik3r3 (phosphoinositide-3-kinase regulatory subunit 3)
- Ptk2b (PTK2 protein tyrosine kinase 2 beta)
- Rab13 (RAB13, member RAS oncogene family)
- Robo1 (roundabout guidance receptor 1)
- Scarb1 (scavenger receptor class B, member 1)
- Slit2 (slit guidance ligand 2)
- Sox18 (SRY (sex determining region Y)-box 18)
- Srf (serum response factor)
- Vhl (von Hippel-Lindau tumor suppressor)
